Organism: Rattus norvegicus
Source: Gene Ontology annotations
Aspect: biological process
Further genes annotated only to more specific terms: 890
Evidence codes: IBA biological aspect of ancestor; IEA electronic annotation; ISO sequence orthology; ISS sequence or structural similarity; NAS non-traceable author statement; TAS traceable author statement

Genes annotated directly (8):
- Kif1c (kinesin family member 1C): involved in, TAS PMID:9427518
- Kif5a (kinesin family member 5A): involved in, TAS PMID:14600269
- Kifap3 (kinesin-associated protein 3): involved in, IEA; ISO
- Map3k11 (mitogen-activated protein kinase kinase kinase 11): involved in, IBA; IEA; ISO
- Mapt (microtubule-associated protein tau): involved in, NAS PMID:12805366
- Pafah1b1 (platelet-activating factor acetylhydrolase 1b, regulatory subunit 1): involved in, IEA; ISO
- Tuba1a (tubulin, alpha 1A): involved in, TAS PMID:12379108; IEA
- Tubb2b (tubulin, beta 2B class IIb): involved in, IEA; ISS; ISO

Genes annotated directly: involved in, IEA (23):
- Dctn2 (dynactin subunit 2)
- Dnah14 (dynein axonemal heavy chain 14)
- Dnah2 (dynein, axonemal, heavy chain 2)
- Dnal4 (dynein, axonemal, light chain 4)
- Dynll1 (dynein light chain LC8-type 1)
- Dynll2 (dynein light chain LC8-type 2)
- Htt (huntingtin)
- Poc1b (POC1 centriolar protein B)
- Rsph1 (radial spoke head component 1)
- Stk36 (serine/threonine kinase 36)
- Tuba1a-ps1 (tubulin, alpha 1A, pseudogene 1)
- Tuba1b (tubulin, alpha 1B)
- Tuba1c (tubulin, alpha 1C)
- Tuba3a (tubulin, alpha 3A)
- Tuba3b (tubulin, alpha 3B)
- Tuba4a (tubulin, alpha 4A)
- Tuba8 (tubulin, alpha 8)
- Tubal3 (tubulin, alpha-like 3)
- Tubb2a (tubulin, beta 2A class IIa)
- Tubd1 (tubulin, delta 1)
- Tube1 (tubulin, epsilon 1)
- Tubg1 (tubulin, gamma 1)
- Tubg2 (tubulin, gamma 2)

Genes annotated directly: acts upstream of or within, ISO | involved in, IEA (6):
Tubb1, Tubb3, Tubb4a, Tubb4b, Tubb5, Tubb6

Genes annotated directly: acts upstream of or within, ISO (6):
AABR07028902.1, Cryaa, Dctn3, Kif17, Kifc3, Lyst

GO term: microtubule-based process
Any cellular process that depends upon or alters the microtubule cytoskeleton, that part of the cytoskeleton comprising microtubules and their associated proteins.
Identifier: GO:0007017
Parent terms: is a cellular process
Child terms with annotated genes: microtubule cytoskeleton organization (590); microtubule-based movement (496); microtubule organizing center organization (103); spindle elongation (7); spindle midzone assembly (10); microtubule-based peroxisome localization (2)
